Elevated expression in Cervical Squamous Cell Carcinoma and Endocervical Adenocarcinoma (TCGA) (cancer)
Homo sapiens, Human Protein Atlas

Genes (197):
- TRAJ36: (cancer enhanced, 1.0 pTPM)
- FABP12: (cancer enhanced, 1.1 pTPM)
- HRURF: (cancer enhanced, 1.0 pTPM)
- DEFA5: (cancer enhanced, 216.0 pTPM)
- AMTN: (group enriched, 25.9 pTPM)
- PRSS27: (cancer enhanced, 27.3 pTPM)
- BNC1: (group enriched, 19.1 pTPM)
- CRNN (cornulin): (group enriched, 33.1 pTPM)
- CEBPE: (cancer enhanced, 1.0 pTPM)
- GRHL3: (group enriched, 30.6 pTPM)
- CTCFL: (cancer enhanced, 9.2 pTPM)
- KRT28: (cancer enhanced, 1.2 pTPM)
- LYPD3: (group enriched, 386.3 pTPM)
- C10orf53: (cancer enhanced, 2.0 pTPM)
- TMPRSS11B: (group enriched, 4.3 pTPM)
- KCNS1: (cancer enhanced, 9.5 pTPM)
- LYZL2: (cancer enriched, 2.7 pTPM)
- ZFR2: (group enriched, 16.0 pTPM)
- MAJIN: (cancer enhanced, 3.4 pTPM)
- MMP13: (cancer enhanced, 153.7 pTPM)
- TMPRSS11E: (cancer enhanced, 26.4 pTPM)
- LY6D: (group enriched, 1526.5 pTPM)
- CRYBG2: (cancer enhanced, 21.0 pTPM)
- ASPG: (group enriched, 13.2 pTPM)
- LY6K: (cancer enhanced, 67.8 pTPM)
- PLA2G4D: (group enriched, 1.8 pTPM)
- FOXE3: (group enriched, 1.2 pTPM)
- KRT4: (cancer enhanced, 230.8 pTPM)
- AIM2: (cancer enhanced, 31.9 pTPM)
- SPINK6: (group enriched, 34.4 pTPM)
- IGHV3-21 (immunoglobulin heavy variable 3-21): (cancer enhanced, 197.7 pTPM)
- INSL6: (cancer enriched, 20.7 pTPM)
- SERPINB3: (cancer enhanced, 565.0 pTPM)
- CAPN14: (cancer enhanced, 3.5 pTPM)
- CLEC2B: (cancer enhanced, 69.3 pTPM)
- MMP10: (group enriched, 85.8 pTPM)
- IGHV3-13: (cancer enhanced, 48.3 pTPM)
- KCNJ18: (cancer enhanced, 1.2 pTPM)
- CEACAM3: (cancer enhanced, 1.2 pTPM)
- KRT5: (cancer enhanced, 5619.7 pTPM)
- TLX1: (cancer enhanced, 6.0 pTPM)
- VSIG8: (group enriched, 9.2 pTPM)
- ALOX12B (arachidonate 12-lipoxygenase, 12R type): (group enriched, 4.8 pTPM)
- NHLH2: (cancer enhanced, 1.2 pTPM)
- SERPINB4: (cancer enhanced, 226.3 pTPM)
- FDCSP: (group enriched, 404.0 pTPM)
- TLX3: (cancer enhanced, 2.8 pTPM)
- TCHH: (cancer enhanced, 4.6 pTPM)
- KRT81 (keratin 81): (group enriched, 76.7 pTPM)
- CDKN2A: (cancer enhanced, 355.6 pTPM)
- SLC26A9: (group enriched, 3.7 pTPM)
- IRX4: (group enriched, 8.4 pTPM)
- RNF212: (cancer enhanced, 11.2 pTPM)
- SOHLH1: (group enriched, 6.4 pTPM)
- PKP1: (group enriched, 233.7 pTPM)
- DSC3: (group enriched, 130.8 pTPM)
- ZNF683: (cancer enhanced, 11.4 pTPM)
- GPR78: (group enriched, 1.7 pTPM)
- ELOVL3 (ELOVL fatty acid elongase 3): (group enriched, 4.4 pTPM)
- EDN2: (cancer enhanced, 47.7 pTPM)
- CLCA4: (cancer enhanced, 32.6 pTPM)
- C12orf56: (cancer enhanced, 1.5 pTPM)
- EPHX3: (cancer enhanced, 56.7 pTPM)
- CSTA: (cancer enhanced, 834.3 pTPM)
- TAAR1: (cancer enhanced, 1.7 pTPM)
- HES2: (cancer enhanced, 41.8 pTPM)
- LOC128031832 (uncharacterized LOC128031832): (cancer enhanced, 1.2 pTPM)
- FOXN1: (group enriched, 12.8 pTPM)
- SYCP2: (group enriched, 32.6 pTPM)
- LOC128092253: (cancer enhanced, 2.9 pTPM)
- TCP11 (t-complex 11): (cancer enriched, 6.1 pTPM)
- TRAJ45: (cancer enhanced, 2.1 pTPM)
- CALML3: (group enriched, 551.9 pTPM)
- SPINK7: (group enriched, 20.1 pTPM)
- S1PR5: (group enriched, 29.6 pTPM)
- CHD6: (cancer enriched, 99.4 pTPM)
- GBX1 (gastrulation brain homeobox 1): (cancer enhanced, 1.5 pTPM)
- CALML5: (cancer enhanced, 303.9 pTPM)
- HMX2 (H6 family homeobox 2): (cancer enhanced, 1.6 pTPM)
- LTB4R: (cancer enhanced, 23.7 pTPM)
- GJB3: (cancer enhanced, 95.2 pTPM)
- SERPINB12: (group enriched, 11.2 pTPM)
- ANXA8: (cancer enhanced, 121.9 pTPM)
- HS3ST6 (heparan sulfate-glucosamine 3-sulfotransferase 6): (cancer enhanced, 4.1 pTPM)
- XG: (cancer enhanced, 17.2 pTPM)
- RYR1: (cancer enhanced, 43.1 pTPM)
- IVL: (group enriched, 100.2 pTPM)
- STAG3: (cancer enhanced, 3.5 pTPM)
- FAT2: (group enriched, 50.3 pTPM)
- TTLL10: (cancer enhanced, 2.7 pTPM)
- SPRR2F: (group enriched, 37.3 pTPM)
- KRT78: (group enriched, 15.6 pTPM)
- ACP7: (group enriched, 1.1 pTPM)
- S100A8: (cancer enhanced, 10785.2 pTPM)
- ANXA8L1 (annexin A8 like 1): (group enriched, 93.7 pTPM)
- SERPINB13: (cancer enhanced, 85.9 pTPM)
- IGFL1: (cancer enhanced, 89.9 pTPM)
- HMSD: (cancer enhanced, 4.9 pTPM)
- ZNF541: (cancer enhanced, 5.0 pTPM)
- TRAJ31: (group enriched, 1.0 pTPM)
- SACK1A: (cancer enhanced, 94.6 pTPM)
- DEFA6 (defensin alpha 6): (group enriched, 25.5 pTPM)
- KRT15: (cancer enhanced, 966.5 pTPM)
- UGT1A7: (group enriched, 16.9 pTPM)
- DAPL1: (group enriched, 73.4 pTPM)
- BCL2L10 (BCL2 like 10): (cancer enhanced, 10.2 pTPM)
- GBP6: (group enriched, 27.3 pTPM)
- DENND2C: (group enriched, 6.5 pTPM)
- IL36G: (group enriched, 21.7 pTPM)
- SOX7: (cancer enhanced, 12.1 pTPM)
- IL19: (cancer enhanced, 4.4 pTPM)
- LOC128031835 (uncharacterized LOC128031835): (cancer enhanced, 1.8 pTPM)
- PGLYRP3: (cancer enhanced, 12.5 pTPM)
- CERS3 (ceramide synthase 3): (cancer enhanced, 19.2 pTPM)
- SERPINB7: (cancer enhanced, 17.8 pTPM)
- SPRR3: (cancer enhanced, 612.6 pTPM)
- SACK1C: (cancer enhanced, 17.1 pTPM)
- SBSN: (group enriched, 222.2 pTPM)
- APOBEC3A: (cancer enhanced, 33.3 pTPM)
- MUC16: (group enriched, 34.9 pTPM)
- IFNE: (cancer enhanced, 2.4 pTPM)
- TRAJ13: (cancer enhanced, 1.3 pTPM)
- CCDC60: (cancer enhanced, 7.4 pTPM)
- LYPD2: (cancer enhanced, 91.6 pTPM)
- ALOX15: (cancer enhanced, 13.6 pTPM)
- FGFBP1: (cancer enhanced, 179.1 pTPM)
- AQP3: (group enriched, 859.9 pTPM)
- MEI1: (cancer enhanced, 23.3 pTPM)
- MEIOB (meiosis specific with OB-fold): (group enriched, 2.2 pTPM)
- PAX7: (cancer enhanced, 3.1 pTPM)
- GPR87: (group enriched, 61.7 pTPM)
- S100A14: (cancer enhanced, 1115.8 pTPM)
- GNA15: (cancer enhanced, 70.4 pTPM)
- KRT24: (group enriched, 14.2 pTPM)
- NGB: (cancer enhanced, 4.0 pTPM)
- KRT13: (group enriched, 2656.8 pTPM)
- HTR7: (group enriched, 2.5 pTPM)
- CENPW: (cancer enhanced, 175.3 pTPM)
- CASP14: (group enriched, 122.4 pTPM)
- KRT17: (cancer enhanced, 4447.8 pTPM)
- S100A9: (cancer enhanced, 9596.7 pTPM)
- PNMT: (group enriched, 82.2 pTPM)
- SLURP2: (cancer enhanced, 271.3 pTPM)
- PITX1: (cancer enhanced, 163.5 pTPM)
- CLEC2A: (cancer enhanced, 2.8 pTPM)
- RIBC2 (RIB43A domain with coiled-coils 2): (cancer enhanced, 10.5 pTPM)
- SLC10A6: (cancer enhanced, 4.5 pTPM)
- IL20RB: (cancer enhanced, 87.7 pTPM)
- RAET1L: (group enriched, 8.1 pTPM)
- TMPRSS11A: (group enriched, 25.2 pTPM)
- SERPINB2: (group enriched, 43.2 pTPM)
- DSG3: (group enriched, 160.8 pTPM)
- SMC1B: (cancer enriched, 7.4 pTPM)
- GJB5: (group enriched, 72.4 pTPM)
- S100A2: (group enriched, 5064.2 pTPM)
- FABP5 (fatty acid binding protein 5): (cancer enhanced, 2964.6 pTPM)
- TAF7L: (cancer enhanced, 4.1 pTPM)
- SOX30: (cancer enhanced, 2.0 pTPM)
- COX6B2: (cancer enhanced, 12.2 pTPM)
- TMPRSS11F: (group enriched, 2.1 pTPM)
- MUC4: (cancer enhanced, 3.1 pTPM)
- TP63: (group enriched, 111.2 pTPM)
- C5orf46: (cancer enriched, 216.0 pTPM)
- GSDMC: (cancer enhanced, 4.6 pTPM)
- CPA4: (cancer enhanced, 25.2 pTPM)
- KLHDC7B: (group enriched, 71.0 pTPM)
- NCCRP1: (group enriched, 81.4 pTPM)
- CDKN2B: (cancer enhanced, 46.5 pTPM)
- KLK13 (kallikrein related peptidase 13): (group enriched, 54.6 pTPM)
- ZNF750: (cancer enhanced, 44.9 pTPM)
- MYO3A: (cancer enhanced, 3.5 pTPM)
- ENSG00000267881: (cancer enhanced, 4.3 pTPM)
- S100A3: (group enriched, 37.7 pTPM)
- SFN: (cancer enhanced, 3201.7 pTPM)
- LYLDT1: (group enriched, 1.0 pTPM)
- ZNF185 (zinc finger protein 185 with LIM domain): (cancer enhanced, 87.4 pTPM)
- SPINK5: (cancer enhanced, 46.2 pTPM)
- TRGJP1 (T cell receptor gamma joining P1): (cancer enhanced, 1.7 pTPM)
- IL1A: (group enriched, 12.4 pTPM)
- SIX2: (cancer enhanced, 27.2 pTPM)
- AMBN: (group enriched, 5.5 pTPM)
- LOC128031836: (cancer enhanced, 1.3 pTPM)
- TLX2: (cancer enhanced, 1.7 pTPM)
- HCAR3 (hydroxycarboxylic acid receptor 3): (group enriched, 13.4 pTPM)
- CLCA2: (group enriched, 121.1 pTPM)
- TNNI2 (troponin I2, fast skeletal type): (group enriched, 13.3 pTPM)
- SERPINB5: (cancer enhanced, 169.3 pTPM)
- NEUROD2: (cancer enhanced, 3.4 pTPM)
- ADH7: (group enriched, 39.1 pTPM)
- RHOV: (cancer enhanced, 181.8 pTPM)
- FABP4: (group enriched, 90.0 pTPM)
- CAPNS2: (group enriched, 32.9 pTPM)
- TMPRSS11D (transmembrane serine protease 11D): (group enriched, 46.8 pTPM)
- TGM1: (cancer enhanced, 42.0 pTPM)
- PSKH2 (protein serine kinase H2): (cancer enhanced, 1.1 pTPM)
- CSF3: (cancer enhanced, 11.7 pTPM)
- TRDV3: (cancer enhanced, 1.7 pTPM)
